Phenotype: Tapered sperm head
Species: Homo sapiens
Database: Human Phenotype Ontology gene annotations
Description: Sperm with cigar-shaped heads that gradually dimish in diameter (taper).
Identifier: HP:0032562
Parent terms: is a Abnormal sperm head morphology

Genes with this phenotype in their diseases (9):
- ACTL9 (actin like 9): spermatogenic failure 53 (OMIM:619258, 3/3)
- ARMC2 (armadillo repeat containing 2): spermatogenic failure 38 (OMIM:618433, 4/4)
- CATIP (ciliogenesis associated TTC17 interacting protein): spermatogenic failure 54 (OMIM:619379, 2/2)
- CFAP206 (cilia and flagella associated protein 206): spermatogenic failure 102 (OMIM:621387, 1/1)
- CFAP69 (cilia and flagella associated protein 69): spermatogenic failure 24 (OMIM:617959)
- CFAP70 (cilia and flagella associated protein 70): spermatogenic failure 41 (OMIM:618670, 1/1)
- DNAH17 (dynein axonemal heavy chain 17): spermatogenic failure 39 (OMIM:618643)
- IQCN (IQ motif containing N): spermatogenic failure 78 (OMIM:620170, 2/2)
- TTC29 (tetratricopeptide repeat domain 29): spermatogenic failure 42 (OMIM:618745)
